# positive regulation of low-density lipoprotein receptor activity (GO:1905599)

Organism: Mus musculus
Source: miEAA, GO Annotations indirect mature

microRNAs (3):
- mmu-miR-146a-5p
- mmu-miR-27b-3p
- mmu-miR-27a-3p
